Organism: Homo sapiens
Source: TransmiR v3, literature

Activated microRNAs (1):
- hsa-mir-22: 624mel;003mel;A375;WM-266-4, Luciferase reporter assay; PMID 29855470

Transcription factor: FOXD1 (forkhead box D1)
